Organism: Homo sapiens
Source: Harmonizome dataset NURSA Protein Complexes
Set type: protein complex
Association: protein-protein complex associations by identification of protein in complex recovered using IP-MS
Measurement: protein complex by immuno-precipitation followed by mass spectrometry

Genes (75):
- ACTB (actin beta)
- ACTL6A (actin like 6A)
- CAST (calpastatin)
- CCAR2 (cell cycle and apoptosis regulator 2)
- CCT4 (chaperonin containing TCP1 subunit 4)
- CCT8 (chaperonin containing TCP1 subunit 8)
- CLTC (clathrin heavy chain)
- DCD (dermcidin)
- DDX19B (DEAD-box helicase 19B)
- DDX39A (DExD-box helicase 39A)
- DDX5 (DEAD-box helicase 5)
- DKC1 (dyskerin pseudouridine synthase 1)
- DSP (desmoplakin)
- EEF1A1 (eukaryotic translation elongation factor 1 alpha 1)
- EEF1D (eukaryotic translation elongation factor 1 delta)
- EEF1G (eukaryotic translation elongation factor 1 gamma)
- EFTUD2 (elongation factor Tu GTP binding domain containing 2)
- EIF4A1 (eukaryotic translation initiation factor 4A1)
- FHL3 (four and a half LIM domains 3)
- GAPDH (glyceraldehyde-3-phosphate dehydrogenase)
- GATAD2B (GATA zinc finger domain containing 2B)
- GTF2I (general transcription factor IIi)
- H2BC3 (H2B clustered histone 3)
- HCFC1 (host cell factor C1)
- HNRNPK (heterogeneous nuclear ribonucleoprotein K)
- HSP90AB1 (heat shock protein 90 alpha family class B member 1)
- HSPA1A (heat shock protein family A (Hsp70) member 1A)
- HSPA5 (heat shock protein family A (Hsp70) member 5)
- HSPA8 (heat shock protein family A (Hsp70) member 8)
- HSPB1 (heat shock protein family B (small) member 1)
- IARS1 (isoleucyl-tRNA synthetase 1)
- KHDRBS1 (KH RNA binding domain containing, signal transduction associated 1)
- LARS1 (leucyl-tRNA synthetase 1)
- LMNA (lamin A/C)
- MATR3 (matrin 3)
- MKI67 (marker of proliferation Ki-67)
- MTA2 (metastasis associated 1 family member 2)
- MTREX (Mtr4 exosome RNA helicase)
- NAT10 (N-acetyltransferase 10)
- NONO (non-POU domain containing octamer binding)
- NPM1 (nucleophosmin 1)
- NUCLEOLIN (nucleolin multifunctional protein)
- NUMA1 (nuclear mitotic apparatus protein 1)
- PCBP1 (poly(rC) binding protein 1)
- PCBP2 (poly(rC) binding protein 2)
- POLDIP3 (DNA polymerase delta interacting protein 3)
- POLR2E (RNA polymerase II, I and III subunit E)
- PPIL3 (peptidylprolyl isomerase like 3)
- PRDX2 (peroxiredoxin 2)
- PRPF19 (pre-mRNA processing factor 19)
- PTBP1 (polypyrimidine tract binding protein 1)
- RAD50 (RAD50 double strand break repair protein)
- RBBP4 (RB binding protein 4, chromatin remodeling factor)
- RFC1 (replication factor C subunit 1)
- RFC2 (replication factor C subunit 2)
- RFC4 (replication factor C subunit 4)
- RPL7 (ribosomal protein L7)
- RPS4X (ribosomal protein S4 X-linked)
- RUVBL1 (RuvB like AAA ATPase 1)
- RUVBL2 (RuvB like AAA ATPase 2)
- SET (SET nuclear proto-oncogene)
- SF3B1 (splicing factor 3b subunit 1)
- SFPQ (splicing factor proline and glutamine rich)
- SHROOM3 (shroom family member 3)
- SMARCC1 (SWI/SNF related BAF chromatin remodeling complex subunit C1)
- SMC1A (structural maintenance of chromosomes 1A)
- SMC2 (structural maintenance of chromosomes 2)
- SMC3 (structural maintenance of chromosomes 3)
- ST13 (ST13 Hsp70 interacting protein)
- TARDBP (TAR DNA binding protein)
- TOP2A (DNA topoisomerase II alpha)
- TUBA1C (tubulin alpha 1c)
- TUBB (tubulin beta class I)
- TUBB3 (tubulin beta 3 class III)
- TUBB4B (tubulin beta 4B class IVb)

Set: SC-9959 (HDAC2)
